mRNA cleavage and polyadenylation specificity factor complex
Sus scrofa, Gene Ontology annotations

A multisubunit complex that binds to the canonical AAUAAA hexamer and to U-rich upstream sequence elements on the pre-mRNA, thereby stimulating the otherwise weakly active and nonspecific polymerase to elongate efficiently RNAs containing a poly(A) signal.

Identifier: GO:0005847
Parent terms: is a mRNA cleavage factor complex
Aspect: cellular component
Evidence codes: IBA biological aspect of ancestor; IEA electronic annotation; ISS sequence or structural similarity

Genes annotated directly (2):
- TUT1 (terminal uridylyl transferase 1, U6 snRNA-specific): colocalizes with, IEA
- CSNK1A1 (casein kinase 1 alpha 1): colocalizes with, ISS

Genes annotated directly: part of, IEA (4):
- CPSF2 (cleavage and polyadenylation specific factor 2)
- CPSF3 (cleavage and polyadenylation specific factor 3)
- CPSF4 (cleavage and polyadenylation specific factor 4)
- ZC3H3 (zinc finger CCCH-type containing 3)

Genes annotated directly: part of, IBA (7):
F1RF65 CPSF6 CSTF2T A0A8W4FAN2 A0A4X1STL2 SSU72 F1RF63

Genes annotated directly: part of, IBA; IEA (4):
- CPSF7 (cleavage and polyadenylation specific factor 7)
- WDR33 (WD repeat domain 33)
- A0A287BMQ8
- SYMPK (symplekin scaffold protein)
